Organism: Mus musculus
Source: miEAA, GO Annotations indirect mature

microRNAs (1):
mmu-miR-301b-3p

microRNA set: endocardial cushion cell fate commitment (GO:0061445)
